Organism: Homo sapiens
Source: Harmonizome dataset CCLE Cell Line Gene Expression Profiles
Set type: cell line
Association: gene-cell line associations by differential expression of gene across cell lines
Measurement: gene expression by microarray

High expression (115):
- GABRB1 (gamma-aminobutyric acid type A receptor subunit beta1)
- TPMT (thiopurine S-methyltransferase)
- ADAMTS19 (ADAM metallopeptidase with thrombospondin type 1 motif 19)
- MMP3 (matrix metallopeptidase 3)
- CFAP46 (cilia and flagella associated protein 46)
- POU3F4 (POU class 3 homeobox 4)
- MAGEB6 (MAGE family member B6)
- DYNLL2 (dynein light chain LC8-type 2)
- NSF (N-ethylmaleimide sensitive factor, vesicle fusing ATPase)
- MC4R (melanocortin 4 receptor)
- GABRA4 (gamma-aminobutyric acid type A receptor subunit alpha4)
- MIR9-2HG (MIR9-2 host gene)
- CFAP299 (cilia and flagella associated protein 299)
- DIO2 (iodothyronine deiodinase 2)
- CCL26 (C-C motif chemokine ligand 26)
- LRRC59 (leucine rich repeat containing 59)
- CROT (carnitine O-octanoyltransferase)
- VPS53 (VPS53 subunit of GARP complex)
- NDP (norrin cystine knot growth factor NDP)
- KLHL26 (kelch like family member 26)
- CTU2 (cytosolic thiouridylase subunit 2)
- BSG (basigin (Ok blood group))
- ADGRG7 (adhesion G protein-coupled receptor G7)
- DCBLD1 (discoidin, CUB and LCCL domain containing 1)
- PCDH10 (protocadherin 10)
- EML1 (EMAP like 1)
- PDE5A (phosphodiesterase 5A)
- TPST1 (tyrosylprotein sulfotransferase 1)
- XYLT2 (xylosyltransferase 2)
- FBXL9P (F-box and leucine rich repeat protein 9, pseudogene)
- NFIC (nuclear factor I C)
- HEMK2 (HemK methyltransferase 2, ETF1 glutamine and histone H4 lysine)
- CIAO2B (cytosolic iron-sulfur assembly component 2B)
- MMP13 (matrix metallopeptidase 13)
- DPYSL3 (dihydropyrimidinase like 3)
- POLR2C (RNA polymerase II subunit C)
- USB1 (U6 snRNA biogenesis phosphodiesterase 1)
- SYTL5 (synaptotagmin like 5)
- PART1 (prostate androgen-regulated transcript 1)
- APOF (apolipoprotein F)
- PSME3 (proteasome activator subunit 3)
- DIRAS3 (DIRAS family GTPase 3)
- CCNH (cyclin H)
- GLDN (gliomedin)
- FOXF1 (forkhead box F1)
- COPS8 (COP9 signalosome subunit 8)
- BIRC2 (baculoviral IAP repeat containing 2)
- PITPNA (phosphatidylinositol transfer protein alpha)
- PDGFD (platelet derived growth factor D)
- PSMD1 (proteasome 26S subunit, non-ATPase 1)
- SLC16A2 (solute carrier family 16 member 2)
- TP53TG1 (TP53 target 1)
- GABRA2 (gamma-aminobutyric acid type A receptor subunit alpha2)
- CHMP6 (charged multivesicular body protein 6)
- DAPK3 (death associated protein kinase 3)
- AMELY (amelogenin Y-linked)
- TIMP4 (TIMP metallopeptidase inhibitor 4)
- CCDC124 (coiled-coil domain containing 124)
- SLC38A12 (solute carrier family 38 member 12)
- COPRS (coordinator of PRMT5 and differentiation stimulator)
- PLK1 (polo like kinase 1)
- PSMC5 (proteasome 26S subunit, ATPase 5)
- NGEF (neuronal guanine nucleotide exchange factor)
- PIRT (phosphoinositide interacting regulator of transient receptor potential channels)
- S1PR3 (sphingosine-1-phosphate receptor 3)
- PCYOX1L (prenylcysteine oxidase 1 like)
- CRK (CRK proto-oncogene, adaptor protein)
- SERPINB6 (serpin family B member 6)
- PSMD11 (proteasome 26S subunit, non-ATPase 11)
- POLR2E (RNA polymerase II, I and III subunit E)
- PSMB3 (proteasome 20S subunit beta 3)
- LOC286190
- LAMA4 (laminin subunit alpha 4)
- ETV2 (ETS variant transcription factor 2)
- KRT10-AS1 (KRT10 antisense RNA 1)
- BRINP3 (BMP/retinoic acid inducible neural specific 3)
- TUBG1 (tubulin gamma 1)
- PTGFR (prostaglandin F receptor)
- CLEC1A (C-type lectin domain family 1 member A)
- DRD1 (dopamine receptor D1)
- MAPRE3 (microtubule associated protein RP/EB family member 3)
- CDC27 (cell division cycle 27)
- SAMD11 (sterile alpha motif domain containing 11)
- MMP1 (matrix metallopeptidase 1)
- POLDIP2 (DNA polymerase delta interacting protein 2)
- SAP30BP (SAP30 binding protein)
- HARS1 (histidyl-tRNA synthetase 1)
- AKAP6 (A-kinase anchoring protein 6)
- GPR37 (G protein-coupled receptor 37)
- SDSL (serine dehydratase like)
- REG1B (regenerating family member 1 beta)
- SH3BGR (SH3 domain binding glutamate rich protein)
- PITX2 (paired like homeodomain 2)
- HTR2A (5-hydroxytryptamine receptor 2A)
- SLC1A2 (solute carrier family 1 member 2)
- ASZ1 (ankyrin repeat, SAM and basic leucine zipper domain containing 1)
- SHCBP1 (SHC binding and spindle associated 1)
- CHRM2 (cholinergic receptor muscarinic 2)
- MRPL21 (mitochondrial ribosomal protein L21)
- STX4 (syntaxin 4)
- SLN (sarcolipin)
- LOC100506107
- SYNJ2 (synaptojanin 2)
- DOHH (deoxyhypusine hydroxylase)
- LINC01551 (long independently transcribed non-coding RNA 1551)
- GOSR2 (golgi SNAP receptor complex member 2)
- DPT (dermatopontin)
- ADGRE1 (adhesion G protein-coupled receptor E1)
- TNFRSF12A (TNF receptor superfamily member 12A)
- ARSK (arylsulfatase family member K)
- CD2BP2 (CD2 cytoplasmic tail binding protein 2)
- SNORD114-3 (small nucleolar RNA, C/D box 114-3)
- GTF2F1 (general transcription factor IIF subunit 1)
- EPHB2 (EPH receptor B2)
- PRSS58 (serine protease 58)

Low expression (115):
- TRBV7-3 (T cell receptor beta variable 7-3)
- SCGN (secretagogin, EF-hand calcium binding protein)
- LRRC3B (leucine rich repeat containing 3B)
- MOAP1 (modulator of apoptosis 1)
- PDCD4 (programmed cell death 4)
- ANKRD19P (ankyrin repeat domain 19, pseudogene)
- PNRC1 (proline rich nuclear receptor coactivator 1)
- EMX2 (empty spiracles homeobox 2)
- GUCY1A2 (guanylate cyclase 1 soluble subunit alpha 2)
- SI (sucrase-isomaltase)
- PMFBP1 (polyamine modulated factor 1 binding protein 1)
- SCG3 (secretogranin III)
- UBE2DNL (ubiquitin conjugating enzyme E2 D N-terminal like (pseudogene))
- VWA5B1 (von Willebrand factor A domain containing 5B1)
- TLNRD1 (talin rod domain containing 1)
- FGFBP3 (fibroblast growth factor binding protein 3)
- KRTAP4-6 (keratin associated protein 4-6)
- FBRSL1 (fibrosin like 1)
- ARAP1 (ArfGAP with RhoGAP domain, ankyrin repeat and PH domain 1)
- ARID4A (AT-rich interaction domain 4A)
- SCN1A (sodium voltage-gated channel alpha subunit 1)
- XCL1 (X-C motif chemokine ligand 1)
- C9 (complement C9)
- CHD7 (chromodomain helicase DNA binding protein 7)
- SMTNL1 (smoothelin like 1)
- EBF2 (EBF transcription factor 2)
- MXI1 (MAX interactor 1, dimerization protein)
- DNAAF2 (dynein axonemal assembly factor 2)
- KLHDC2 (kelch domain containing 2)
- HNF1A (HNF1 homeobox A)
- KRT27 (keratin 27)
- SPRR2C (small proline rich protein 2C (pseudogene))
- ZNF749 (zinc finger protein 749)
- ZNF713 (zinc finger protein 713)
- EAPP (E2F associated phosphoprotein)
- FLJ40288 (Putative uncharacterized protein FLJ40288)
- GREB1L (GREB1 like retinoic acid receptor coactivator)
- DNAH7 (dynein axonemal heavy chain 7)
- RAMP2 (receptor activity modifying protein 2)
- PPP2R2C (protein phosphatase 2 regulatory subunit Bgamma)
- NUP210P1 (nucleoporin 210 pseudogene 1)
- GABRA1 (gamma-aminobutyric acid type A receptor subunit alpha1)
- SLC45A4 (solute carrier family 45 member 4)
- PATZ1 (POZ/BTB and AT hook containing zinc finger 1)
- MOGAT3 (monoacylglycerol O-acyltransferase 3)
- SIX6 (SIX homeobox 6)
- LINC00467 (long independently transcribed non-coding RNA 467)
- DNAJC4 (DnaJ heat shock protein family (Hsp40) member C4)
- OR2C3 (olfactory receptor family 2 subfamily C member 3)
- CD300LD-AS1 (CD300LD antisense RNA 1)
- SNAP91 (synaptosome associated protein 91)
- ZFTA (zinc finger translocation associated)
- LINC02877 (long independently transcribed non-coding RNA 2877)
- IGSF11 (immunoglobulin superfamily member 11)
- SYT5 (synaptotagmin 5)
- MYO7A (myosin VIIA)
- LOC90834
- SLC39A4 (solute carrier family 39 member 4)
- EDA (ectodysplasin A)
- HYAL4 (hyaluronidase 4)
- ZNF554 (zinc finger protein 554)
- FREM1 (FRAS1 related extracellular matrix 1)
- FBXO34 (F-box protein 34)
- KERA (keratocan)
- FAM182B (family with sequence similarity 182 member B)
- MUC17 (mucin 17, cell surface associated)
- PIGZ (phosphatidylinositol glycan anchor biosynthesis class Z (Gwada blood group))
- CCDC7 (coiled-coil domain containing 7)
- ZNF835 (zinc finger protein 835)
- ZCWPW2 (zinc finger CW-type and PWWP domain containing 2)
- IL12RB2 (interleukin 12 receptor subunit beta 2)
- C2orf15 (chromosome 2 open reading frame 15)
- POU2F1 (POU class 2 homeobox 1)
- CRHR2 (corticotropin releasing hormone receptor 2)
- LOC151484
- PPP6R3 (protein phosphatase 6 regulatory subunit 3)
- PSMA3-AS1 (PSMA3 antisense RNA 1)
- PRIMA1 (proline rich membrane anchor 1)
- UBE2E2 (ubiquitin conjugating enzyme E2 E2)
- NTS (neurotensin)
- PPCS (phosphopantothenoylcysteine synthetase)
- NAA30 (N-alpha-acetyltransferase 30, NatC catalytic subunit)
- PEG3-AS1 (PEG3 antisense RNA 1)
- HSBP1L1 (heat shock factor binding protein 1 like 1)
- LINGO1 (leucine rich repeat and Ig domain containing 1)
- SNX6 (sorting nexin 6)
- ZBTB3 (zinc finger and BTB domain containing 3)
- ATXN3 (ataxin 3)
- LOC100294362
- ARFGEF2 (ARF guanine nucleotide exchange factor 2)
- TM7SF2 (transmembrane 7 superfamily member 2)
- ABCC13 (ATP binding cassette subfamily C member 13 (pseudogene))
- BIN2 (bridging integrator 2)
- EML2 (EMAP like 2)
- FABP2 (fatty acid binding protein 2)
- SLC33A2 (solute carrier family 33 member 2)
- KLHL24 (kelch like family member 24)
- SLC6A16 (solute carrier family 6 member 16)
- TNFRSF4 (TNF receptor superfamily member 4)
- WEE1 (WEE1 G2 checkpoint kinase)
- SLC50A1 (solute carrier family 50 member 1)
- TMEM260 (transmembrane protein 260)
- RAG1 (recombination activating 1)
- RAG2 (recombination activating 2)
- LRIT1 (leucine rich repeat, Ig-like and transmembrane domains 1)
- ITPK1 (inositol-tetrakisphosphate 1-kinase)
- ARSG (arylsulfatase G)
- KRTAP13-1 (keratin associated protein 13-1)
- TXLNB (taxilin beta)
- CASZ1 (castor zinc finger 1)
- SRSF12 (serine and arginine rich splicing factor 12)
- TMEM41B (transmembrane protein 41B)
- CCDC9 (coiled-coil domain containing 9)
- HAND2 (heart and neural crest derivatives expressed 2)
- MYT1L (myelin transcription factor 1 like)

Gene list: SF295
